Organism: Danio rerio
Source: Gene Ontology annotations
Aspect: biological process
Evidence codes: IBA biological aspect of ancestor; IEA electronic annotation

Genes annotated directly (6):
- cftr (CF transmembrane conductance regulator): involved in, IBA
- aqp8b (aquaporin 8b): involved in, IBA
- aqp10b (aquaporin 10b): involved in, IBA
- aqp7 (aquaporin 7): involved in, IEA
- aqp4 (aquaporin 4): involved in, IEA
- aqp11 (aquaporin 11): involved in, IEA

GO term: water transport
The directed movement of water (H2O) into, out of or within a cell, or between cells, by means of some agent such as a transporter or pore.
Identifier: GO:0006833
Parent terms: is a fluid transport
Child terms with annotated genes: transepithelial water transport (1)
